Relations of Homo sapiens HAO2 in curated interaction databases, through Pathway Commons

HAO2 interacts with ASPSCR1 (IntAct/BioGRID) [PMID 28514442, 33961781]; BCOR (IntAct/BioGRID) [PMID 28514442, 33961781]; EIF4G3 (IntAct/BioGRID) [PMID 28514442, 33961781]; GSE1 (IntAct/BioGRID) [PMID 28514442, 33961781]; HSPA8 (IntAct/BioGRID) [PMID 28514442, 33961781]; MIA2 (IntAct/BioGRID) [PMID 28514442, 33961781]; MIA3 (IntAct/BioGRID) [PMID 28514442, 33961781]; PEX5 (BioGRID) [PMID 20178365]; PM20D2 (IntAct/BioGRID) [PMID 28514442, 33961781]; PPFIBP1 (IntAct/BioGRID) [PMID 28514442, 33961781]; PPM1A (IntAct/BioGRID) [PMID 28514442, 33961781]; RBPMS (IntAct/BioGRID) [PMID 28514442, 33961781]; RBPMS2 (IntAct/BioGRID) [PMID 28514442, 33961781]; SEC14L4 (IntAct/BioGRID) [PMID 32296183]; SF1 (IntAct/BioGRID) [PMID 28514442, 33961781]; SMG6 (IntAct/BioGRID) [PMID 28514442, 33961781]; STIP1 (IntAct/BioGRID) [PMID 28514442, 33961781]; TBL1X (IntAct/BioGRID) [PMID 28514442]; TBL1XR1 (IntAct/BioGRID) [PMID 28514442]; TMEM276 (BioGRID) [PMID 28514442, 33961781]; TNIP1 (IntAct/BioGRID) [PMID 28514442, 33961781]; TRIM33 (IntAct/BioGRID) [PMID 28514442]; TRIM7 (BioGRID) [PMID 33961781]; UBAP2 (IntAct/BioGRID) [PMID 28514442, 33961781]; UBB (IntAct/BioGRID) [PMID 28514442, 33961781].
HAO2 interacts with WNK1 (IntAct/BioGRID) [PMID 28514442]; ZFTRAF1 (IntAct/BioGRID) [PMID 28514442, 33961781]; ZNF703 (IntAct/BioGRID) [PMID 28514442, 33961781].